Relations of Homo sapiens SLC25A18 in MSigDB transcription factor motif sets, through Pathway Commons

SLC25A18 has its expression controlled by GFI1.